Gene list: G91413ZX
Species: Homo sapiens
Database: Harmonizome dataset GlyGen Glycosylated Proteins
Link: https://glygen.org/glycan/G91413ZX
Set type: glycan
Association: protein-ligand (chemical) associations curated from protein association studies
Measurement: association by literature curation

Genes (9):
CGA, EPO, F8, FSHB, ITGA5, ITGB1, NAGA, PLAT, UMOD
